Organism: Homo sapiens
Source: Probes & Drugs

Targets (11):
- PSENEN (presenilin enhancer, gamma-secretase subunit): biochemical pActivity 7.8; cellular pActivity 7.8
- CYP2D6 (cytochrome P450 family 2 subfamily D member 6 (gene/pseudogene)): biochemical pActivity 5.44
- APH1B (aph-1B gamma-secretase subunit): biochemical pActivity 7.8; cellular pActivity 7.8
- CYP2C19 (cytochrome P450 family 2 subfamily C member 19): biochemical pActivity 5.46
- PSEN1 (presenilin 1): biochemical pActivity 7.8; cellular pActivity 7.8
- NCSTN (nicastrin): biochemical pActivity 7.8; cellular pActivity 7.8
- APH1A (aph-1A gamma-secretase subunit): biochemical pActivity 7.8; cellular pActivity 7.8
- CYP2C9 (cytochrome P450 family 2 subfamily C member 9): biochemical pActivity 4.66
- CYP3A4 (cytochrome P450 family 3 subfamily A member 4): biochemical pActivity 5.3
- KCNH2 (potassium voltage-gated channel subfamily H member 2): biochemical pActivity 5.07; cellular pActivity 5.07
- PSEN2 (presenilin 2): biochemical pActivity 7.8; cellular pActivity 7.8

Compound: PD085883
